# Diabetes mellitus transient neonatal

Organism: Homo sapiens
Source: Enrichr library Rare Diseases AutoRIF Gene Lists
Set type: genes associated with a disease
Resource: https://amp.pharm.mssm.edu/geneshot/

Genes (116):
ABCC8, ACE, AGA, AGER, AHR, BIRC5, C4A, C4B, CA2, CACNA1D, CASP3, CD34, CD40, CDKN1C, CTCF, CXCL12, CXCR4, DAO, DCT, DIRAS3, DNMT1, DNMT3L, DOLK, DPP4, EIF2AK3,
FOXA2, FOXP3, FUT4, FXYD2, GAL, GATA6, GCA, GCK, GCKR, GK, GLIS3, GLP1R, GLUD1, GNAS, GRB10, GSC, HADH, HBA1, HLA-DQA1, HLA-DQB1, HLA-DRB1, HNF1A, HNF1B, HNF4A, HP,
ICA1, IDS, IGF2, IGF2R, IKBKB, IL2RA, INS, INSR, KCNJ11, KHDC3L, KIT, LAMA2, LRBA, MBD3, MBP, MDK, MECP2, MEST, NEUROD1, NEUROG3, NLRP2, NLRP5, NLRP7, OGT, PAM,
PAX4, PBX1, PCBD1, PDX1, PEG3, PHACTR2, PIP, PLAG1, PLAGL1, PLAGL2, PLN, PPP1R13L, PTF1A, PTPRC, RAD21, RASGRF1, RELA, RFX6, RYR1, RYR2, RYR3, SGCE, SLC19A2, SLC22A1, SLC2A2,
SLC2A4, SMC3, SNRPN, SOCS3, SP1, SP2, SRC, TCF4, TNF, TRPC3, TRPV1, TTN, USH1C, ZFP57, ZIC3, ZIM2
